Organism: Caenorhabditis elegans
Source: WormBase anatomy annotations

Genes expressed here (14):
- ace-2 (Carboxylic ester hydrolase): WBPaper00049020
- acr-2 (Acetylcholine receptor subunit beta-type acr-2): WBPaper00060815 | enriched, WBPaper00061651; WBPaper00065841
- bnc-1 (Basonuclin zinc finger protein homolog): WBPaper00051453 | enriched, WBPaper00061651; WBPaper00065841
- C30E1.9 (ncRNA): enriched, WBPaper00061651; WBPaper00066550
- cho-1 (High-affinity choline transporter 1): WBPaper00049020 | enriched, WBPaper00061651; WBPaper00065841
- del-1 (Amiloride-sensitive sodium channel subunit alpha;Degenerin del-1): WBPaper00051453 | enriched, WBPaper00065841; WBPaper00066550
- exc-7 (RRM domain-containing protein): WBPaper00058767 | enriched, WBPaper00061651
- kin-1 (cAMP-dependent protein kinase catalytic subunit): enriched, WBPaper00061651; WBPaper00066550
- lin-41 (Protein lin-41): WBPaper00061922
- ric-4 (Synaptosomal-associated protein): enriched, WBPaper00061651; WBPaper00066550
- unc-17 (Vesicular acetylcholine transporter unc-17): WBPaper00049020 | enriched, WBPaper00065841
- unc-4 (Homeobox protein unc-4): WBPaper00060123 | enriched, WBPaper00061651; WBPaper00065841
- unc-55 (Nuclear hormone receptor unc-55): WBPaper00041941 | enriched, WBPaper00065841; WBPaper00066550
- unc-62 (Homeobox protein unc-62): WBPaper00060123 | enriched, WBPaper00061651; WBPaper00065841

Genes expressed here: WBPaper00060123 (17):
ceh-100 ceh-18 ceh-20 ceh-21 ceh-30 ceh-38 ceh-39 ceh-41 ceh-44 ceh-48 ceh-58 ceh-74 ceh-82 ceh-88 ceh-89 nsy-7 zfh-2

Genes expressed here: enriched, WBPaper00061651; WBPaper00065841 (45):
- blos-2 (Biogenesis of lysosome-related organelles complex 1 subunit 2)
- hex-1 (Beta-hexosaminidase A)
- T28D6.5 (CUB domain-containing protein)
- gar-2 (G-protein coupled receptors family 1 profile domain-containing protein;Muscarinic acetylcholine receptor gar-2)
- gem-4 (Nicotinic receptor-associated protein 1)
- F08G5.3 (BMERB domain-containing protein;Mnd1 domain-containing protein)
- nlp-21 (Neuropeptide-Like Protein)
- pqn-52 (DUF1080 domain-containing protein)
- tsp-7 (Tetraspanin)
- Y53F4B.51 (uncharacterized protein)
- T19C3.3 (uncharacterized protein)
- lgc-31 (Neur_chan_memb domain-containing protein;Neurotransmitter-gated ion-channel transmembrane domain-containing protein)
- twk-49 (Potassium channel domain-containing protein)
- C08G9.1 (Activin_recp domain-containing protein)
- zyx-1 (Zyxin)
- C13A2.12 (Trichohyalin)
- F22B5.4 (Mitochondrial cytochrome c oxidase subunit VIa)
- unc-80 (Protein unc-80)
- nlp-71 (Neuropeptide-Like Protein)
- nlp-9 (Neuropeptide-Like Protein)
- F52A8.3 (uncharacterized protein)
- sfrp-1 (NTR domain-containing protein;Secreted frizzled-related protein 1;Secreted frizzled-related protein 5-like)
- VM106R.1 (BTB domain-containing protein)
- K09F6.10 (DNA-directed DNA polymerase)
- nlp-15 (Neuropeptide-Like Protein)
- glb-22 (GLOBIN domain-containing protein;Globin domain-containing protein)
- unc-41 (Putative stoned B-like protein)
- twk-30 (Fibronectin type-III domain-containing protein)
- K07C11.7 (Calcineurin-like phosphoesterase domain-containing protein;UPF0046 protein K07C11.7)
- C01C4.3 (Protein kinase domain-containing protein;Putative serine/threonine-protein kinase C01C4.3)
- K09E4.4 (Alpha-N-acetylglucosaminidase)
- madd-4 (Protein madd-4)
- cle-1 (Collagen alpha-1(XVIII) chain;Endostatin domain-containing protein;Fibronectin type-III domain-containing protein)
- nlp-13 (Neuropeptide-Like Protein)
- Y119C1B.3 (Transmembrane protein 26)
- ttr-52 (Transthyretin-like protein 52)
- F08D12.12 (RING-type domain-containing protein)
- oig-5 (Ig-like domain-containing protein)
- nssp-12 (Neuropeptide-Like Protein)
- twk-48 (Potassium channel domain-containing protein)
- nssp-78 (Accessory protein 7b;Zf-C5HC2 domain-containing protein)
- nanp-1 (Phosphoglycolate phosphatase)
- nlp-58 (Neuropeptide-Like Protein)
- ZK622.5 (Cadherin domain-containing protein)
- twk-40 (Potassium channel domain-containing protein)

Genes expressed here: enriched, WBPaper00061651 (38):
aldo-1, cpx-1, eat-6, enol-1, F32B4.5, F38B6.17, F38B6.2, F43C9.2, frm-1, ftt-2, gpd-2, gpr-158, his-24, his-72, hsp-16.11, hsp-70, lin-15A, lin-15B, mec-12, mfsd-6, oaz-1, pck-1, rab-3, snt-1, T10B5.4,
tba-2, tent-5, tos-1, tpan-1, unc-115, unc-54, unc-69, vps-25, W02C12.2, W05H12.1, xbp-1, Y43F8B.2, Y55B1BR.6

Genes expressed here: enriched, WBPaper00061651; WBPaper00065841; WBPaper00066550 (6):
F47D12.3, K09F6.13, lgc-36, soem-1, twk-43, ZC155.2

Genes expressed here: enriched, WBPaper00065841 (329):
asic-1, inx-1, ckr-2, dmsr-2, Y73B6A.1, spe-47, lip-1, hlh-17, C15F1.2, lgc-37, gbb-2, cav-1, T10C6.7, iglr-1, lgc-39, sphr-1, acc-1, F32B5.2, mab-7, sto-6, trhr-1, lect-2, dop-1, flp-32, C26D10.6,
Y46H3C.7, unc-82, F11C1.10, syg-1, K03H6.5, syg-2, sng-1, hot-8, del-9, T08G5.13, F54E4.4, nrx-1, Y46H3C.5, glb-30, C10A4.3, F21A9.1, acr-24, Y54E2A.10, acr-9, ces-1, lin-2, C24H12.11, col-130, vab-7, gar-3,
T19C4.5, F59A6.2, pax-2, cest-19, flp-9, rrc-1, dop-2, C45G9.8, C44H4.6, Y57G11C.20, arrd-26, tag-4, npr-7, Y46D2A.1, unc-3, C05B5.4, K09F6.14, F46C5.4, K05F1.1, prk-2, C50D2.6, T01C1.4, twk-7, C26G2.2, lin-39,
bar-1, str-187, F08G5.19, F47F2.1, selt-1.2, poml-2, Y72A10A.1, zig-8, K02G10.5, F08F3.1, ceh-12, abts-3, ZK757.2, acs-24, pmp-3, acs-20, unc-6, sulp-2, nlr-1, H14E04.2, M7.12, twk-29, cha-1, F46A8.9, mab-5,
hecw-1, Y76B12C.9, ceh-13, F08G12.3, dbl-1, T01G1.2, cdc-25.2, F22F1.2, ZC581.3, acr-15, tlp-1, smd-1, mctp-1, tiam-1, mbr-1, F45E1.1, acs-2, hhat-1, C09G1.4, T28D6.4, ncam-1, K01A11.8, rfc-1, tag-52, pxn-1,
pop-1, lin-17, pll-1, ZK673.5, let-756, K09F6.15, rabr-4, nep-26, dop-3, ZK930.7, ZK742.6, W06F12.2, npr-37, exp-1, T05C1.2, F14B4.1, Y39A3B.1, gopc-1, Y73E7A.3, ZK673.11, zig-10, linc-165, H43I07.4, F10C2.3, tag-196,
glb-15, T13H5.1, Y105E8A.1, cut-3, unc-8, rabr-3, ugt-48, twk-17, mab-9, rsa-2, T23G4.2, lgc-33, C56G2.4, ndnf-1, F23C8.13, cutl-23, mec-1, nep-21, vnut-1, Y75B8A.44, hlh-31, gtnt-3, T04C9.7, eff-1, lgc-35,
F02A9.1, EGAP4.1, linc-35, twk-39, sod-4, linc-136, hot-2, W10C4.1, C06E2.9, C45G9.15, K09F6.6, F41F3.10, unc-77, nssp-48, nssp-21, gnrr-1, ccb-2, H08M01.1, Y53F4B.12, frpr-21, B0198.3, F21D5.9, sad-1, K09F6.9, ctbp-1,
frpr-19, acr-19, B0024.3, B0563.18, C50E3.6, acr-17, twk-13, rhgf-1, lgc-38, B0391.8, gab-1, marc-5, F59A7.14, K01A11.1, npr-30, jnk-1, Y92H12BL.4, rol-6, ace-3, F16B4.7, C54G7.1, slc-36.2, T28F12.1, sem-4, F46A8.11,
tbc-19, mom-5, mgl-3, ZC13.10, pugs-6, F55C12.4, F16C3.1, F54F12.2, D2007.2, crb-3, tmc-2, dop-5, nlp-11, acc-4, T10C6.16, glb-7, srlf-17, cpg-7, Y37F4.1, Y46D2A.6, ZK1073.2, F36H9.7, frpr-16, epac-1, ztf-26,
hot-6, prkl-1, ZK1067.4, egl-44, cyts-1, talp-3, Y18H1A.18, mig-1, Y40C5A.4, daf-37, rhgf-2, msh-5, pry-1, cpna-5, tmc-1, R10E11.5, F15G9.6, clc-3, gbb-1, R07D5.2, gpdh-1, lron-5, tag-89, F53F8.6, npr-19,
C47E8.3, hlh-32, cdh-1, asp-9, vab-23, F27B3.6, F13E9.11, egl-5, ZK54.3, C09G5.13, Y106G6E.8, T25B9.3, twk-46, Y32F6A.4, F55C5.6, F38G1.3, dyc-1, agr-1, npr-39, lgc-4, T05E11.7, C24H12.1, C18B2.2, tag-180, dmsr-5,
nssp-20, ZK353.4, F09F9.5, nssp-11, gnrr-4, unc-129, unc-75, lgc-42, mig-13, cpd-2, zag-1, pdf-1, frpr-5, fbxb-69, Y34B4A.10, F31F7.2, twk-35, npr-5, trp-1, acr-14, lgc-57, unc-49, T05F1.8, ugt-65, fbxb-67,
ckr-1, F26E4.3, fmil-1, kvs-1

Genes expressed here: enriched, WBPaper00065841; WBPaper00066550 (50):
- acr-18 (AcetylCholine Receptor)
- acy-2 (adenylate cyclase)
- anp-1 (Aminopeptidase)
- aqp-2 (Aquaporin-9)
- B0391.14 (VOC domain-containing protein)
- C06E7.2 (uncharacterized protein)
- C24H12.2 (pseudo)
- C25A6.1 (Serine/threonine-protein phosphatase)
- cal-4 (EF-hand domain-containing protein)
- cutl-15 (ZP domain-containing protein)
- cutl-19 (Cuticlin-like protein 19)
- dhs-16 (3beta-hydroxysteroid dehydrogenase dhs-16)
- dhs-17 (Retinol dehydrogenase 14)
- dmsr-7 (G-protein coupled receptors family 1 profile domain-containing protein)
- egl-23 (Potassium channel domain-containing protein)
- egl-47 (putative G-protein coupled receptor egl-47)
- elt-1 (GATA-type domain-containing protein;Transcription factor elt-1)
- exp-2 (BTB domain-containing protein)
- F02E9.10 (WD_REPEATS_REGION domain-containing protein)
- F11C1.4 (Lipid droplet-associated hydrolase)
- F21A9.2 (C2H2-type domain-containing protein)
- F29B9.12 (uncharacterized protein)
- F32D8.7 (BPTI/Kunitz inhibitor domain-containing protein)
- F38B6.6 (Protein O-mannosyl-transferase F38B6.6)
- F46C5.2 (uncharacterized protein)
- flp-11 (SPLDEEDFAPESPLQ-amide)
- flp-18 (SVPGVLRF-amide 3)
- glr-4 (GLutamate Receptor family (AMPA))
- gtnt-48 (Glycosyltransferase family 92 protein)
- hpo-30 (Clc-like protein)
- igcm-1 (B-cell receptor CD22-like)
- irk-2 (Inward rectifier potassium channel irk-1)
- lron-14 (eLRR (extracellular Leucine-Rich Repeat) ONly)
- M03E7.1 (Major sperm protein)
- mec-9 (Kunitz/Bovine pancreatic trypsin inhibitor domain protein)
- mig-39 (HAT C-terminal dimerization domain-containing protein;Zinc finger BED domain-containing protein 39)
- mihp-1 (MIP-1-5)
- ncx-4 (Sodium/calcium exchanger membrane region domain-containing protein)
- nlp-7 (Neuropeptide-like protein 7)
- npr-2 (G-protein coupled receptors family 1 profile domain-containing protein)
- nssp-30 (AAI domain-containing protein)
- odr-2 (Homolog of Odr-2 (Two);Protein quiver;Protein sleepless)
- rgef-1 (Ras guanyl-releasing protein 3)
- rig-6 (Contactin rig-6)
- tba-9 (Tubulin alpha chain)
- try-7 (Peptidase S1 domain-containing protein)
- unc-5 (Netrin receptor unc-5)
- W05E10.5 (GATA zinc finger domain-containing protein 14-like)
- ZK353.10 (Cell division protein FtsL)
- zzz-1 (G-protein coupled receptors family 1 profile domain-containing protein)

Genes expressed here: enriched, WBPaper00066550 (94):
- aex-2 (G-protein coupled receptor aex-2)
- alh-1 (Aldehyde dehydrogenase domain-containing protein;aldehyde dehydrogenase (NAD(+)))
- aqp-7 (Aquaporin-9)
- C01G5.25 (uncharacterized protein)
- C29H12.6 (uncharacterized protein)
- C50F4.9 (Cocaine- and amphetamine-regulated transcript protein)
- ccg-1 (Conserved Cysteine/Glycine domain protein)
- cdc-14 (Tyrosine-protein phosphatase cdc-14)
- crh-1 (CREB homolog crh-1)
- dao-3 (C-1-tetrahydrofolate synthase, cytoplasmic)
- dhrr-1 (G_PROTEIN_RECEP_F2_4 domain-containing protein)
- dpy-23 (AP-2 complex subunit mu)
- egl-18 (Putative transcription factor egl-18)
- F10G8.9 (beta-ketoacyl-)
- F26F12.8 (uncharacterized protein)
- F28E10.1 (BZIP_Maf domain-containing protein;Flocculation protein FLO11-like;IF rod domain-containing protein;Muscle M-line assembly protein unc-89;Titin;Titin-like;Transposase)
- F31E9.11 (ncRNA)
- F32D1.3 (TPR_REGION domain-containing protein;dolichyl-phosphate-mannose--protein mannosyltransferase)
- F32D8.15 (Anti-sigma factor)
- F36G3.3 (LITAF domain-containing protein)
- F39H12.3 (RIIa domain-containing protein)
- F44E5.4 (Heat shock protein 70)
- F44E5.5 (Heat shock protein 70)
- F47G4.4 (WD_REPEATS_REGION domain-containing protein)
- F49H12.3 (Potassium channel tetramerization-type BTB domain-containing protein)
- F53A10.2 (Rap-GAP domain-containing protein)
- F57A8.1 (Protein TSSC4)
- F58H10.1 (Neuropeptide-Like Protein)
- flcn-1 (Folliculin;Folliculin DENN domain-containing protein;UDENN FLCN/SMCR8-type domain-containing protein)
- glb-13 (Globin-related protein glb-13)
- glb-2 (GLOBIN domain-containing protein)
- glr-5 (GLutamate Receptor family (AMPA))
- glt-4 (Amino acid transporter;Putative sodium-dependent excitatory amino acid transporter glt-4)
- hex-5 (beta-N-acetylhexosaminidase)
- hot-7 (Homolog of Odr-2 (Two))
- hst-3.2 (Sulfotransferase domain-containing protein)
- hum-5 (Unconventional myosin-Id)
- ins-17 (Insulin-like peptide 17)
- K09A9.6 (Aspartyl/asparaginy/proline hydroxylase domain-containing protein)
- kcc-2 (K+/Cl-Cotransporter)
- klp-4 (Kinesin motor domain-containing protein)
- lec-1 (32 kDa beta-galactoside-binding lectin;Galectin)
- lgc-47 (Ligand-gated ion channel 50)
- linc-14 (ncRNA)
- lntl-1 (LIN-24 (Twenty-four) Like)
- M02B1.3 (TLC domain-containing protein)
- M04F3.5 (IMD domain-containing protein)
- M106.2 (Regulatory protein zeste)
- mans-2 (Mannosyl-oligosaccharide 1,2-alpha-mannosidase mans-2)
- memb-2 (Golgi SNAP receptor complex member 2)
- nlg-1 (Carboxylesterase type B domain-containing protein;Neuroligin-1)
- nlp-52 (Neuropeptide-Like Protein)
- npr-40 (G-protein coupled receptors family 1 profile domain-containing protein)
- nra-1 (Nicotinic receptor-associated protein 1)
- nrsn-1 (uncharacterized protein)
- nssp-16 (Neuropeptide-Like Protein)
- nssp-44 (Neuropeptide-Like Protein)
- nssp-52 (Neuropeptide-Like Protein)
- nssp-58 (Protein quiver)
- pac-1 (GTPase-activating protein pac-1;PH domain-containing protein;Rho-GAP domain-containing protein)
- pacs-1 (Phosphofurin acidic cluster sorting protein 2)
- pde-12 (Endonuclease/exonuclease/phosphatase domain-containing protein)
- ptl-1 (Microtubule-associated protein)
- rga-6 (Rho-GAP domain-containing protein)
- sbt-1 (Neuroendocrine protein 7B2)
- sec-61.G (Protein transport protein Sec61 subunit gamma)
- sft-4 (Surfeit locus protein 4 homolog)
- slc-17.7 (Major facilitator superfamily (MFS) profile domain-containing protein)
- snt-3 (C2 domain-containing protein)
- sol-1 (Suppressor of lurcher protein 1)
- srr-6 (ABC transmembrane type-1 domain-containing protein)
- stn-2 (PDZ domain-containing protein)
- T02E9.5 (uncharacterized protein)
- T04C9.1 (Rho GTPase-activating protein 26;SH3 domain-containing protein)
- T10G3.8 (Cyclin-dependent kinase inhibitor)
- T11B7.2 (50S ribosomal protein L17;Ribosomal_L30_N domain-containing protein)
- T17H7.7 (Mucin-5AC)
- T23F2.2 (GRIP domain-containing protein)
- tag-151 (Pre-rRNA-processing protein TSR1 homolog)
- tfg-1 (Protein tfg-1)
- tpa-1 (Protein kinase C-like 1)
- twk-18 (TWiK family of potassium channels protein 18)
- tyra-3 (G-protein coupled receptors family 1 profile domain-containing protein)
- ugt-50 (Putative UDP-glucuronosyltransferase ugt-50;UDP-glucuronosyltransferase;glucuronosyltransferase)
- unc-103 (Cyclic nucleotide-binding domain-containing protein;Potassium voltage-gated channel unc-103)
- unc-71 (Disintegrin and metalloproteinase domain-containing protein unc-71)
- vha-2 (V-type proton ATPase 16 kDa proteolipid subunit c 3)
- W05H9.3 (ncRNA)
- Y11D7A.1 (pseudo)
- Y41C4A.17 (ncRNA)
- Y41D4B.24 (G-protein coupled receptors family 1 profile domain-containing protein)
- Y43F8B.1 (MIF4G domain-containing protein;Prion-like-(Q/N-rich)-domain-bearing protein;Titin;ZM domain-containing protein)
- Y47G6A.15 (DUF148 domain-containing protein)
- ZK1128.7 (SHSP domain-containing protein)

Structure: VA1
Ventral cord motor neuron, innervates ventral body muscles
Identifier: WBbt:0004872
Parent terms: is a VA neuron; is a retrovesicular ganglion neuron
